Organism: Homo sapiens
Source: Gene Ontology annotations
Aspect: biological process
Evidence codes: IEA electronic annotation; ISS sequence or structural similarity

Genes annotated directly (2):
- BMP2 (bone morphogenetic protein 2): involved in, ISS
- SIX3 (SIX homeobox 3): involved in, ISS; IEA

GO term: telencephalon regionalization
The regionalization process that creates areas within the forebrain that will direct the behavior of cell migration in differentiation as the telencephalon develops.
Identifier: GO:0021978
Parent terms: is a regionalization; part of telencephalon development; part of forebrain regionalization
